Organism: Homo sapiens
Source: Enrichr library Rare Diseases AutoRIF Gene Lists
Set type: genes associated with a disease
Resource: https://amp.pharm.mssm.edu/geneshot/

Genes (70):
SARS1, LRRC32, MARCO, C4B, TNF, BAD, PML, ITCH, SP4, MX1, CCL2, OMP, HLA-A, MSC, C6, MARS1, SRI, VPS51, C3, GPI, CBLIF, HSF1, CCL5, KLRK1, CR1,
FOS, CR2, MAL, CD68, KIT, CXCL1, CXCR3, KLRD1, CCR5, CPZ, DR1, GPT, PALM, HAP1, CD55, CD40, UNG, VPS54, HP, STAT1, S100A9, SRC, VPS52, CAST, C5,
PRNT, FGF4, APCS, CD46, APC, CCR6, VPS53, S100A8, F3, CD4, PIP, C8A, CD14, IL15, VCP, CCR7, MIP, FH, PREP, IRF3

Gene list: Monkeypox
